Organism: Homo sapiens
Source: Harmonizome dataset DISEASES Text-mining Gene-Disease Association Evidence Scores 2025
Set type: disease
Association: gene-disease associations from automated text-mining of biomedical literature
Measurement: association by text-mining

Genes (225):
FGFR3, NPPC, NPR2, FGFR2, SHOX, IHH, FGFR1, COL2A1, FGF18, FGF9, FGF3, ACAN, FGF4, FGF8, SOX9, FGF6, FGF13, FGF17, FGF10, FGF16, FGF22, FGF5, FGF7, FGF20, SLC26A2,
COL10A1, PTHLH, FGF1, FGFR4, RUNX2, FGF2, PRKG2, NPR3, PTPN11, EVC2, COL1A1, COL1A2, FGF23, GH1, IGF1, SOX5, ALPL, SOX6, STAT1, FRS2, NPPA, GH2, GDF5, SP7, RHD,
NPR1, PTH1R, CSH1, ACVR1, COMP, HRAS, CSH2, TRPV4, BMP2, COL11A2, MMP13, PHEX, BMP4, MATN3, COL9A2, ARID1B, MSX2, GHR, SRY, TRAPPC2, PTH, TK1, BGLAP, FBN1, NF1,
CRTAP, DYNC2H1, IGFALS, FGFRL1, COL9A1, NKX3-2, SRA1, IGFBP3, MAPK3, TGFB1, TRIP11, CUL7, SOS1, NTRK1, MAP2K1, RET, TNFSF11, EXT1, SOST, FLNB, OSTN, SHH, COL9A3, BMP7, OBSL1,
TBX6, PAPPA2, PAPPA, AKT1, CHRD, CTNNB1, ARSL, COL11A1, ACP5, DLX5, GLI1, CCDC8, EXT2, BHLHA9, ANKRD11, CLCN7, CBL, CTSK, SPRY2, BMPR1A, PAX3, GLI3, DMD, INS, EVC,
GLI2, STAT5B, MPZL1, MATN1, MME, SPRY1, PIK3CA, XYLT1, GRB2, MSX1, NOG, VPREB1, TSPY1, BMPR1B, PTCH1, IGF2, SPP1, PCNT, ADAMTS5, LRP5, KIAA1614, IFT20, TACC3, WNT5A, BMP1,
IBSP, SMAD9, IGF1R, TWIST1, PRRX1, MECP2, BGN, PIK3CG, PIK3CD, PIK3CB, BMP6, HLCS, DCN, SMO, EPYC, KL, FBN2, SMAD5, P3H1, TNFRSF11B, RNF11, SLC13A1, ZFY, TMED8, FIBP,
SPRY4, GUCA2B, PRKG1, GDF6, CFTR, TGFB3, NIPBL, HBB, GALNS, EGFR, HSPG2, NSD1, MAGEA4, IFITM5, SMAD6, DYM, CCN6, TCOF1, MYH3, DIS3L2, GNAS, FKBP10, MEF2C, HAPLN1, SRC,
IDUA, DUSP6, IFT172, WNT9A, SEC24D, FMOD, TWIST2, KAT6B, LCORL, STAT5A, GDF3, SOX11, KRTAP19-2, SPRY3, TCIRG1, BRCA1, COPS7B, RARG, GUCY2C, MYO1H, CHD8, MTOR, DNPEP, KIAA0753, TP53

Set: Achondroplasia
An osteochondrodysplasia that results_in dwarfism which has_material_basis_in abnormal ossification of cartilage in located_in long bone. (Human Disease Ontology, DOID_4480)
